Organism: Rattus norvegicus
Source: Gene Ontology annotations
Aspect: biological process
Evidence codes: IBA biological aspect of ancestor; IDA direct assay; IEA electronic annotation; ISO sequence orthology

Genes annotated directly (5):
- Abcd1 (ATP binding cassette subfamily D member 1): involved in, ISO
- Acadl (acyl-CoA dehydrogenase, long chain): involved in, IDA PMID:3968063; IEA; IBA
- Adtrp (androgen-dependent TFPI-regulating protein): involved in, IBA; IEA; ISO
- Aig1 (androgen-induced 1): involved in, IEA; ISO
- Lipe (lipase E, hormone sensitive type): acts upstream of or within, ISO

Further genes annotated to more specific terms (4):
- Cyp4f18 (cytochrome P450, family 4, subfamily f, polypeptide 18)
- Cyp4f4 (cytochrome P450, family 4, subfamily f, polypeptide 4)
- Cyp4f1 (cytochrome P450, family 4, subfamily f, polypeptide 1)
- Cyp4f40 (cytochrome P450, family 4, subfamily f, polypeptide 40)

GO term: long-chain fatty acid catabolic process
The chemical reactions and pathways resulting in the breakdown of a long-chain fatty acid. A long-chain fatty acid has an aliphatic tail containing 13 to 22 carbons.
Identifier: GO:0042758
Synonyms: long-chain fatty acid breakdown; long-chain fatty acid catabolism; long-chain fatty acid degradation
Parent terms: is a long-chain fatty acid metabolic process; is a fatty acid catabolic process
Child terms with annotated genes: leukotriene B4 catabolic process (4)
